Organism: Rattus norvegicus
Source: miEAA, GO Annotations indirect mature

microRNAs (3):
- rno-miR-135a-5p
- rno-miR-146a-5p
- rno-miR-146b-5p

microRNA set: negative regulation of chemokine (C-X-C motif) ligand 2 production (GO:2000342)
